# Alzheimer disease-presenilin pathway

Organism: Rattus norvegicus
Source: PANTHER Pathway, Enrichment Map gene sets
Note: members projected from human orthologs

Genes (78):
- Acta1 (actin, alpha 1, skeletal muscle)
- Actb (actin, beta)
- Actbl2 (actin, beta-like 2)
- Actc1 (actin, alpha, cardiac muscle 1)
- Actg1 (actin, gamma 1)
- Actg2 (actin gamma 2, smooth muscle)
- Actr2 (actin related protein 2)
- Afdn (afadin, adherens junction formation factor)
- Apbb2 (amyloid beta precursor protein binding family B member 2)
- Apbb3 (amyloid beta precursor protein binding family B member 3)
- Aph1b (aph-1 homolog B, gamma secretase subunit)
- App (amyloid beta precursor protein)
- Bace1 (beta-secretase 1)
- Bace2 (beta-secretase 2)
- Cd44 (CD44 molecule)
- Cdh1 (cadherin 1)
- Cdh3 (cadherin 3)
- Ctnnb1 (catenin beta 1)
- Dvl1 (dishevelled segment polarity protein 1)
- Dvl3 (dishevelled segment polarity protein 3)
- Erbb4 (erb-b2 receptor tyrosine kinase 4)
- Ern1 (endoplasmic reticulum to nucleus signaling 1)
- Fstl1 (follistatin-like 1)
- Fzd1 (frizzled class receptor 1)
- Fzd2 (frizzled class receptor 2)
- Fzd4 (frizzled class receptor 4)
- Fzd5 (frizzled class receptor 5)
- Fzd6 (frizzled class receptor 6)
- Fzd8 (frizzled class receptor 8)
- Fzd9 (frizzled class receptor 9)
- Gsk3b (glycogen synthase kinase 3 beta)
- Jup (junction plakoglobin)
- Kat5 (lysine acetyltransferase 5)
- Kat7 (lysine acetyltransferase 7)
- Lef1 (lymphoid enhancer binding factor 1)
- Lrp1 (LDL receptor related protein 1)
- Lrp2 (LDL receptor related protein 2)
- Lrp3 (LDL receptor related protein 3)
- Lrp4 (LDL receptor related protein 4)
- Lrp5 (LDL receptor related protein 5)
- Lrp6 (LDL receptor related protein 6)
- Ncstn (nicastrin)
- Nectin1 (nectin cell adhesion molecule 1)
- Notch1 (notch receptor 1)
- Notch2 (notch receptor 2)
- Notch3 (notch receptor 3)
- Notch4 (notch receptor 4)
- Psen1 (presenilin 1)
- Psen2 (presenilin 2)
- Psenen (presenilin enhancer gamma secretase subunit)
- Rbpjl (recombination signal binding protein for immunoglobulin kappa J region-like)
- Tcf7l1 (transcription factor 7 like 1)
- Tcf7l2 (transcription factor 7 like 2)
- Trim3 (tripartite motif-containing 3)
- Trpc1 (transient receptor potential cation channel, subfamily C, member 1)
- Trpc4 (transient receptor potential cation channel, subfamily C, member 4)
- Trpc5 (transient receptor potential cation channel, subfamily C, member 5)
- Trpc6 (transient receptor potential cation channel, subfamily C, member 6)
- Trpc7 (transient receptor potential cation channel, subfamily C, member 7)
- Wnt1 (Wnt family member 1)
- Wnt10a (Wnt family member 10A)
- Wnt10b (Wnt family member 10B)
- Wnt11 (Wnt family member 11)
- Wnt16 (Wnt family member 16)
- Wnt2 (Wnt family member 2)
- Wnt2b (Wnt family member 2B)
- Wnt3 (Wnt family member 3)
- Wnt3a (Wnt family member 3A)
- Wnt4 (Wnt family member 4)
- Wnt5a (Wnt family member 5A)
- Wnt5b (Wnt family member 5B)
- Wnt6 (Wnt family member 6)
- Wnt7a (Wnt family member 7A)
- Wnt7b (Wnt family member 7B)
- Wnt8a (Wnt family member 8A)
- Wnt8b (Wnt family member 8B)
- Wnt9a (Wnt family member 9A)
- Wnt9b (Wnt family member 9B)

Identifier: P00004
